conductance
Homo sapiens, Harmonizome dataset GeneRIF Biological Term Annotations

Set type: biological term
Association: gene-biological term associations from literature-supported statements describing functions of genes
Measurement: association by literature curation

Genes (112):
ABCB1, ADRB2, ADRB3, ANO1, ANO6, ATP2B4, BAX, BCL2L1, BEST1, CACNA1C, CACNA1F, CAMK2G, CANX, CDX2, CFTR, CHRM3, CHRNA4, CHRNA7, CHRNB2, CLCA1, CLCN1, CLCN3, CLCN5, CLCNKB, CLDN10,
CLDN16, CLIC1, CREB1, CTTN, DNAJC5, DPP6, EDNRA, EGF, ELF2, FKBP8, FLNA, GABRA1, GCLC, GJA1, GJA8, GJB2, GLRA1, GOPC, GRIN2C, GUSB, HBEGF, HCN4, HIF1A, HMOX2, HNF1A,
HSPBP1, HTR3A, HTR3B, IGFBP3, KCNB1, KCNE2, KCNH2, KCNJ10, KCNJ12, KCNJ14, KCNJ2, KCNJ4, KCNJ5, KCNK1, KCNK18, KCNK3, KCNK9, KCNMA1, KCNMB1, KCNN3, KCNN4, KCNQ1, KCNQ4, LMTK2, LRRC26,
MCOLN1, MUC4, NEDD4L, NHERF1, OCLN, PANX1, PKD2, PLN, PRKAA2, PRKCA, PRKCB, PRKCD, PRKCE, PTH, PTK2, RHAG, SCN9A, SCNN1A, SCNN1B, SCNN1G, SERPINA1, SLC1A1, SLC1A6, SLC26A9, SLC4A1,
SLC4A4, SLC4A7, SNCA, SPINK1, STUB1, STX6, TGFB1, TRPC1, TRPM7, TRPM8, UCHL1, UCP1
